microRNA set: C18orf21
Species: Homo sapiens
Database: miEAA, miRTarBase mature

microRNAs (3):
- hsa-miR-1267
- hsa-miR-367-5p
- hsa-miR-4652-3p
